Organism: Mus musculus
Source: Gene Ontology annotations
Aspect: biological process
Evidence codes: IDA direct assay; IEA electronic annotation; IEP expression pattern; ISO sequence orthology; ISS sequence or structural similarity

Genes annotated directly (14):
- Zfp36 (zinc finger protein 36): involved in, ISS; IEA; ISO
- Stat5a (signal transducer and activator of transcription 5A): acts upstream of or within, IDA PMID:23610142
- Npr2 (natriuretic peptide receptor 2): involved in, IEA
- Mir155 (microRNA 155): acts upstream of or within, IEP PMID:24391219
- Mir21a (microRNA 21a): acts upstream of or within, IEP PMID:24391219
- Etv3 (ets variant 3): involved in, IDA (occurs in promyelocyte) PMID:12007404
- Zfp36l2 (zinc finger protein 36, C3H type-like 2): involved in, ISS; IEA; ISO
- Akt1 (Akt serine/threonine kinase 1): acts upstream of or within, IDA PMID:23610142
- Cd4 (CD4 antigen): involved in, IEA; ISO
- Pde2a (phosphodiesterase 2A, cGMP-stimulated): involved in, ISS; ISO
- Csf2ra (colony stimulating factor 2 receptor, alpha, low-affinity (granulocyte-macrophage)): acts upstream of or within, IDA PMID:17694571
- Prlr (prolactin receptor): involved in, ISO; IEA
- Pde1b (phosphodiesterase 1B, Ca2+-calmodulin dependent): involved in, ISO
- Csf2 (colony stimulating factor 2 (granulocyte-macrophage)): involved in, IEA; ISO

GO term: cellular response to granulocyte macrophage colony-stimulating factor stimulus
Any process that results in a change in state or activity of a cell (in terms of movement, secretion, enzyme production, gene expression, etc.) as a result of a granulocyte macrophage colony-stimulating factor stimulus.
Identifier: GO:0097011
Synonyms: cellular response to GM-CSF stimulus
Parent terms: is a cellular response to cytokine stimulus; is a response to granulocyte macrophage colony-stimulating factor
